Set: JUND 26020271 ChIP-Seq HCASMC Human CoronaryArtery
Species: Homo sapiens
Database: Enrichr library ChEA 2022
Study: PMID:26020271
Set type: target genes near binding peaks of a transcription factor in ChIP experiments
Resource: https://maayanlab.cloud/chea3/

Genes (629):
FCRLB, SUN1, FGF1, BIRC2, BEST3, MASTL, TLN2, SLFN12, SAMD4A, ISG20, PCNT, SFTPB, GAB2, SPATA24, RPA3, KIF20B, KIAA1217, ATP5MC1, MAPRE2, LARS1, ZSCAN5A, LRRC8A, SPTBN5, RAPGEF4, EEF1D,
TSC22D2, KRT28, CNOT10, PURB, SPAG9, ADGRG1, GAS6, FBXO33, PTPRM, MAP3K13, CDIPT, RHOJ, MAST1, NXPE2, CCDC169-SOHLH2, ZNF331, PRDX2, COL7A1, CLNK, POLA2, BCL6, ZSCAN31, CLCN3, SPRED2, EPS8,
UBXN4, RAB13, KRTAP21-3, MRPS30, SUMF2, ATG101, MICALL2, PFDN4, SLC5A11, IL31RA, ZNF76, SEZ6, SMYD3, LYPD1, RNF44, SCLT1, ZNF593, PARK7, MGAT5B, PLEKHA7, DDX60L, COTL1, LIAS, MRPS15, ZEB2,
GRSF1, RPS27, GPR108, POLR1A, ALDH4A1, DHCR24, FRMD5, EIF4E, CDCA7L, TMEM18, KRTAP4-9, PTP4A1, COL28A1, CCL4, SOAT1, DEPDC4, ATF7, MAP3K7CL, PPFIBP2, IFT57, FAM131A, H2AC12, PARD6B, RIN1, RHOQ,
ATXN1, PARP4, DMXL1, WSB2, ABHD2, PNN, NEU1, METTL8, SRI, SPATA12, TTC39A, NEK10, PFKP, SDCBP2, IL4R, SLC25A45, AOPEP, CDIP1, TIMM44, SRPX2, PHRF1, RIN3, ADNP2, TDP1, PLEKHG4,
EIF4G3, SHC4, PAK1, BZW2, EIF3B, JOSD2, FUS, DAPK1, GTF2IRD1, EED, EMC10, FRAT2, TXNL1, ARL6IP6, RAB11B, SNX29, IFT52, TTLL7, NF1, KLHL41, CREB5, KRT19, ANKRD13A, RPP14, RGS22,
RANBP9, ZNF217, LAMC1, PRRC2A, CFAP77, NBEAL1, POLG, ALS2, TRIB1, APTX, ORM1, CDON, UBAP1, PRMT1, SSBP3, ZNF512, CNNM4, PKNOX1, EML2, IQCN, SULT2B1, FOXO3, LPAR6, ZNF182, TNFRSF12A,
BCR, PRC1, KRTAP4-7, ITPRIP, LRPPRC, UNKL, GPR107, MCM4, STX12, JOSD1, LRRC57, ANAPC16, HEXB, IFRD1, CMSS1, NDC80, IGF2BP3, H4C5, SLC35E2B, YY1AP1, NCOA5, NR1D1, ETV1, MYL12A, HES4,
DDX54, KCTD20, RTN4, MMAB, ATP8B3, SHC3, BCL9, ESYT2, NFATC2, ZNF620, NGEF, DPY19L2, HOXC10, EMP3, PPRC1, DOHH, DOCK10, RHCG, TRAPPC2B, AP2B1, AP2A1, CYCS, PLXNA4, HRH1, ESYT1,
TMEM198, ARIH1, UMPS, CIMAP1C, KRTAP2-4, COMMD6, ATP5F1D, COQ8B, ADORA3, TRMO, GPR3, RDH13, MAFF, GLYCTK, BMERB1, UFD1, ATG7, TTC9B, YAP1, FILIP1, SAMD9L, KCNMA1, CLEC14A, MELTF, UBQLN1,
FTCD, TNXB, EIF6, TAF15, MAP1LC3A, RAI14, FAP, SSH1, FRMD6, FLACC1, KLC1, GBP2, SERINC3, FKBP3, OCIAD1, LRRC41, DUSP1, NOL8, ITGA7, MBNL1, TRPC4AP, GABARAPL1, POGLUT3, ELP1, DCUN1D5,
PKP3, MYL5, ANTXR1, DXO, DLST, CMTM1, PCSK6, E2F7, ZDHHC2, CCL26, NUP42, LETM2, TMOD3, RASSF2, CNTROB, ATG5, MTHFD2L, TADA3, PTK2, NDST1, SHTN1, ZFP14, ATP9B, PPP1R13L, PRMT9,
GZF1, RFX1, PKIA, ANAPC2, BRD2, RUNX1, S100A16, MMGT1, BCL2A1, NDUFB1, ZNF548, TUBB6, DSTYK, UBE2H, IKBKG, SLC6A12, FBXO5, ELOVL5, DPP9, CACNA1C, TNIP1, SMC3, TIPRL, NUBPL, SLC2A14,
SLC4A4, UIMC1, IQCH, TRNT1, LTA4H, ABCA10, CENPE, NSUN4, SELENOW, USP9X, SRXN1, ZNF543, CARS1, FAM163A, WRAP53, SYNJ2, MYADM, PADI1, TEAD1, H4C8, FOSB, POLR2L, MICAL3, SULT1A4, USP53,
CAPS2, GTPBP4, F3, MSMO1, VPS35L, PLEKHM1, FILIP1L, CYB5D2, SULT4A1, RCAN1, NUDT18, RAD23A, MT1A, PMCH, ASH1L, CHMP3, ATP8A1, OXCT1, PSTK, GBE1, TFCP2, ING4, ATP6V0A1, CMC2, TNFRSF1A,
SBK3, MAGOHB, FAM177A1, RNF166, ITGBL1, RALY, TRIP6, WASF2, FAM53C, PSIP1, GTF3C3, ADAMTS8, KBTBD8, IPCEF1, KLF4, SERTAD1, TM4SF5, KRABD3, UBE2B, LOC728743, AHCYL1, CD164, MUC5B, MEIS1, TAGLN2,
S100A2, NDST2, HECA, DOK1, UCHL3, DRP2, COG5, VPS37B, TBC1D25, TCP11L2, SON, RNF139, MTURN, PARP2, ZBTB20, METRNL, PPM1A, ZNF300, STK40, HDAC2, LTN1, RIPOR3, GNAL, MAFK, PGAP2,
ZNF438, CCDC88A, OXR1, GLIS1, ID1, SIVA1, SBSN, CYP19A1, LIMA1, CCDC70, NIBAN2, ASB5, LMNA, SAAL1, ATF3, VGLL4, ZBTB21, AMPD2, SS18, HGS, GSN, HEG1, USP36, CTNNA1, ZNF827,
GRIPAP1, FXYD2, ZNF460, ACAD9, RUNDC3B, IL16, CNOT6, COL19A1, KLHL21, MYH9, MTMR7, CLDN16, PDXDC1, TECTB, TRAPPC3, RHOBTB2, OSBPL9, PMVK, SIK3, TET2, DDX10, KSR1, MLXIP, IBA57, RBM42,
DDX51, MYL12B, SNX5, MTERF3, NDRG1, CAVIN3, LAPTM4B, RP9, ZNF169, ORMDL3, PI4K2A, HSPA5, MSANTD3, ZFAND3, KCNAB2, THADA, TNIK, LARP7, RASSF1, SASH1, PIK3R3, FKBP15, AKIRIN1, MRPL57, HAUS8,
DISP3, VAC14, MYL6, TNFAIP1, CCDC86, PDE4A, TMEM39A, ZNF687, TARDBP, YWHAZ, VIM, GNB2, RPN2, HAUS5, ULK4, EGFR, PCID2, UFSP2, SLC9A1, OGA, SYTL2, UGT2B10, FRAT1, HK2, ANKRD53,
CNDP2, LY9, RHOBTB3, CRELD1, OR4K5, PRKCI, FLNC, CDADC1, FER, PPIB, HBP1, HMGCS1, ANXA1, CP, ZFYVE27, MAP2K3, UTP18, CAMK2D, LY6K, ZKSCAN1, ARG2, FYN, PTPA, ERC1, RPS29,
NCBP1, THAP9, TMEM259, BRAF, HIVEP3, DNMT1, CXCL8, TAFA2, FLCN, MARCHF4, MXD1, NR6A1, FOS, MBNL2, ZC3H4, CTHRC1, POT1, INTS11, STK35, PJA2, PTOV1, CHST11, ADGRL2, EIF1, YTHDC2,
BFSP1, GPC1, GDPD4, ARID1A, GPR150, TAOK3, H2AC16, PAK6, CHRNA9, THOC6, TTC1, HIPK1, IFT88, B3GALNT2, FAM156A, MAP4, ENO1, PUM3, VAMP7, INAVA, HTR7, BCL10, NAA16, ELL2, NXT2,
ABCG1, ZC4H2, RNPS1, TBC1D17, CUBN, UQCRC2, BCCIP, PHF8, UNK, MCCC2, SERPINA3, MAST2, RPL24, TMEM260, SULT1A3, ANAPC10, NOCT, SLC7A2, ENKUR, MICALL1, MTMR2, AKR1C3, CCNI, SLC38A6, HPS5,
SMARCAD1, TPBG, CLTB, ZFP69B
